Organism: Rattus norvegicus
Source: Gene Ontology annotations
Aspect: biological process
Evidence codes: IDA direct assay; IMP mutant phenotype; ISO sequence orthology; ISS sequence or structural similarity

Genes annotated directly (4):
- Bglap (bone gamma-carboxyglutamate protein): involved in, ISS; ISO
- Dspp (dentin sialophosphoprotein): acts upstream of or within, ISO
- Ggcx (gamma-glutamyl carboxylase): involved in, ISO
- Rgn (regucalcin): involved in, IMP PMID:11129957; IDA PMID:12239582

GO term: negative regulation of bone development
Any process that stops, prevents or reduces the frequency, rate or extent of bone development.
Identifier: GO:1903011
Synonyms: down regulation of bone development; down-regulation of bone development; downregulation of bone development
Parent terms: is a negative regulation of developmental process; is a negative regulation of multicellular organismal process; is a regulation of bone development
Regulates: negatively regulates bone development
